# Lims1

Organism: Mus musculus
Source: miEAA, miRTarBase mature

microRNAs (4):
mmu-miR-362-5p, mmu-miR-7b-5p, mmu-miR-24-3p, mmu-miR-297a-5p
